Compound: OTS514
Species: Homo sapiens
Database: Probes & Drugs

Targets (4):
- NEK1 (NIMA related kinase 1): biochemical pActivity 8.32
- PBK (PDZ binding kinase): biochemical pActivity 8.28
- CDK12 (cyclin dependent kinase 12): biochemical pActivity 6.14
- CCNK (cyclin K): biochemical pActivity 6.14
